Tox (thymocyte selection-associated high mobility group box) (part 1 of 2)
Mus musculus, TFLink, small- and large-scale evidence

Targets (5005):
Zfp277, Angel1, Usp47, Lyrm2, Tfdp1, Adam10, Tmco1, Rnf182, Cmip, Cep250, Fbxl14, Hmx1, R3hdm2, Polr1c, Arl8b, Zfp213, Rab43, Acad12, Il17rb, Zfp451, Cdc25a, Lypla1, Fstl3, Fads1, Tsen2,
Fdxacb1, Crocc, Cdk17, Rrbp1, Ube2i, Chchd4, Lmbr1, Ca7, Ppp3r1, Catspere2, Gls, Cdc42ep3, Mycbp2, Mrpl48, Atxn1l, Alg11, Naa16, Mex3c, Lsm2, Gnai2, Erbin, Spo11, Wdr48, Rnf167, Nsmf,
Det1, Shisa9, Cebpb, Hp1bp3, 9130213A22Rik, Dgat2, Mdp1, Cad, Grk5, Cibar1, Fam171a2, Ints14, Atp23, Scube1, Ubb, Cltc, Gm28051, Ttc13, Ralgapb, Usp16, Srsf1, Etv4, Mnt, Dolk, Mia3,
Epn1, Eogt, Ogt, Ptpn21, Slc9a8, Pofut2, Tlnrd1, Pip4k2a, Rif1, Ankrd9, Greb1l, Aff4, Xaf1, Cox20, Cep104, Gpalpp1, Sfswap, Gga2, Dnajb2, Xab2, Mbd5, Mblac2, Zfp82, Spry1, Nup35,
Adamtsl5, Irf8, Plekhg5, Spr, Mast3, Smad2, Med9, Actr1b, Mroh8, Mapkbp1, Add3, Ola1, Cox5b, Arpc2, Pdgfc, Golga7, Crim1, Commd1, Septin2, Bap1, Ocel1, Rcc1l, Mafk, Mtfmt, Sgo1,
Gm3625, Fbl, Tpgs2, Mrpl30, Sdf4, Faf1, Eftud2, Rara, Rfk, Arpc5l, Ptpre, Itpr3, Tmx1, Cep192, Romo1, Capn15, Abtb1, Nap1l4, Vezf1, Gtf3c2, Mpdu1, Spg21, Klhl26, Taf11, Ptpn13,
Dlx6, Epha1, Nsmce3, Chic2, Trp53bp2, Rgs19, Trappc14, Rexo1, Ppp1r9b, Btaf1, Ap4m1, Gatb, Rev3l, Snrk, Ccdc63, Zfp959, Inpp4a, Hmgb1, Get4, Tsn, Creb3, Rps18, Tcte2, Uhrf2, Ap1g1,
Ap2a1, Akr7a5, Mttp, Ifi211, Mboat1, Tmem39b, Mrpl40, Cdc42, Atad3a, Pigl, Rbx1, Fbxw2, Ift25, Thap4, Mat2a, Bcorl1, Ppil4, Mphosph10, Nde1, Thumpd2, Ccdc171, Tbl1x, Rbm43, Tm2d2, Mlec,
Prps1l3, Reck, Lsm1, Phkb, Atp8a1, Tmem185b, Gan, Srpk1, Katna1, Srxn1, Zmiz2, Tdp2, Zfp362, Adrb2, Lamtor3, Mtfr1, Med6, Srsf9, Arl1, Slc66a1, Nrg4, Lnx2, Xxylt1, Zfas1, Septin7,
Cbfa2t3, Ube2v2, Wars1, Zbtb49, Supt5, Cux1, Itgb1bp1, Bag2, Usp38, Srsf5, Ptpn4, Exoc5, Ablim1, Acsl3, Acap3, Surf4, Scamp2, Dhx37, Zfp866, Rbl1, Zmpste24, Chmp1a, Runx3, Cdc50a, Pink1,
Arhgap30, Amigo2, Slc7a1, Ube2b, Gng4, Snx3, Ipo13, Nelfa, L3hypdh, Rnf115, Slc25a29, Bmpr1a, Cisd1, Rnf144a, 3110070M22Rik, Erg28, Zfand5, Tcf24, Nrp2, Cbx2, Bcl2l12, Nfkbiz, Sil1, Golga1, Usp28,
2010109A12Rik, Meis3, Naf1, Zswim8, Mettl23, Kansl1l, Kbtbd2, Mafg, Ssc4d, Dlx2, Dock4, Atpsckmt, Pard6b, Dnai4, Tcf19, Amfr, Cdk7, Dpp9, Yy1, Kdm1b, N4bp2, Babam2, Slc38a1, Tnpo1, Wfikkn1,
Dnajb1, Cnot6, Mlf2, Mcrip1, Dach2, Isoc1, Eef1akmt3, Mxi1, Maml1, Tppp, Ampd2, Grin1, Rbbp4, Nuf2, Ppan, Armh1, Pigp, Dus1l, Brap, Il3ra, Gga3, Gne, Mtmr3, Apoo, Brd3,
Ift81, Ccdc69, Pi4ka, Ccdc88a, Fam20b, Cherp, Atp6v0b, Grb2, Tedc1, Ncoa7, Bicd2, Heatr1, Atic, Efr3a, Slc25a42, Cdk5, Thap11, Arap2, Abhd5, Grm8, Ppp2r5b, Drosha, Hint1, Supv3l1, Khdc4,
Lrp6, Rfng, Banf1, Ccl25, Adam17, Dynll1, Azi2, Psmb6, Polr3a, Ebpl, Acad9, Smad1, Htra3, Bbc3, Zfp513, Glul, Carnmt1, Tmem200b, Slc7a6os, Cep135, Zfp715, Atn1, Atp6v1b2, Mllt1, Sugp1,
Acadl, Hira, Mafa, Tmem63a, Tbc1d5, Pelo, Pet117, Gna11, Sesn3, Slc35f4, Egr4, Ube2e3, Slc37a1, Fiz1, Xpot, Kcnn4, Coxfa4l3, Anapc5, Dip2b, Arhgap35, Usp12, Josd1, Fahd1, Rad23a, Cyp20a1,
Gpatch2l, Usp42, Gnl3, Tmem268, Baz1a, Haus4, Tsfm, Arih1, Slc35e2, Fubp3, Znrf1, Ipo5, Cdyl2, Pbld1, Prr14l, Lamtor2, Prelid3b, Ttc3, Nagpa, Usp15, Parg, Rad1, Prkag1, Samd8, Nufip1,
Zmat1, Tbc1d10c, Chp1, Zfp341, Jrk, Srebf2, Vsir, Man1a2, Zeb1, Sgsm3, Cpeb2, Lrch4, Rcan3, Fmnl1, Prdm15, Msantd2, Rps19, Zmat3, Chmp4b, Dusp5, Mrpl15, Uhmk1, Fbxo30, Rab18, Ap2a2,
Galk1, Tmem170b, Acer2, Gbp6, Lmln, Ing2, Scml4, Birc2, Abitram, Gpbp1, H2bl1, Ube2q1, Phf8, Chst2, Rgs14, Bms1, Leng8, Smc5, Gdi1, Pear1, Ogfod2, Mrpl43, Eif4a3, Wnk1, Galnt1,
Morc2a, Coq10b, Stk32a, Rhbdf2, Tamm41, Mta2, Plagl1, Fkbp2, Itsn2, Plekhf2, Irgq, Retreg2, Dnajc14, Ly75, Lrrc8b, Hmgn1, Vps26c, Ciz1, Polrmt, Dap3, Gabarapl2, Rnf138, Hmg20b, Clasp1, Npc1,
Antkmt, Akain1, Ppat, Slc25a39, Dnajb4, Mark3, Papss1, Mrps24, Gm9945, Pdcd2l, Hivep3, Polr2b, Relt, Upf1, Zyx, Irx4, Ylpm1, Kif24, Nfil3, Teddm2, Rad9b, Rps25, Snrnp70, Stt3b, Cycs,
Vapa, Adad1, Stkld1, Obi1, Hook3, Cfap184, Exog, Repin1, Vcpkmt, Spred1, Zfp148, Map4k4, Klhl35, Pgam1, Pxmp4, Eif4a2, Tbkbp1, Preb, Mideas, Pik3ca, Kcnq1, Pag1, Rraga, Nckipsd, Elfn2,
Fbxw7, Gnb1, Lysmd3, Cklf, Anp32e, Sri, Foxo3, Dbp, Fbxl13, Ivns1abp, Esyt2, Fnbp1, Pgls, Tspan13, Rtraf, Rbm22, Rcbtb1, Rnft2, Ube2k, Fancm, Cpsf4, Phb2, Or8g55, Rere, Irag2,
Senp5, Ccdc112, Sec31a, Spty2d1, Ncbp2as2, Chd9, Dnmt3a, Exoc8, Btf3l4, Ankib1, Ubxn2b, Txnl1, Rlim, Ncapg2, Abca2, Smarcc1, Nudt2, Klhl25, Yif1b, Mllt10, Nfkbid, Zbtb14, Snx17, Foxp1, Cipc,
Golim4, Nucleolin, Nae1, Nenf, Kpna3, Enoph1, Ddx24, Txlna, Pdzd8, Zmym4, Get1, Slc25a40, Lrrfip2, Stac, Adnp, Gxylt1, Pomgnt2, Srrm3, Cd68, Mdfic, Wdr18, Snx8, Slc33a2, Rab4b, Pfn4,
Pradc1, Bloc1s5, Atp11a, Pcbp3, Nlgn2, Rabif, Prex1, Gclm, Srf, Mis18a, Arpc1b, Tatdn3, Ube2f, Sdcbp, Cox5a, Phf3, Irak1, Crebzf, Pola2, Gpx4, Spast, Nt5m, Tubgcp3, Itgb4, Rock2,
Arf1, Sema4c, Alas2, Map1lc3b, Mxd3, Ccnk, Eif1ad, Tmem80, Mov10, Chn2, Klhl12, Dusp15, Cdh24, Sft2d2, Dbnl, Pcsk4, Stx11, Rhebl1, Mtrf1l, Bdp1, Tsc22d1, Txlnb, Hnrnpf, Zzz3, Mri1,
Aff2, Stk10, Aacs, Hccs, Trim24, Nfat5, Arf2, Arhgef4, Timm50, Dicer1, Mbtd1, D8Ertd738e, Smarcd1, Rasgrp1, Hif1a, Pals1, Phf6, Arid3a, Nr4a3, Smad5, Rps26, Sertad1, Twnk, Npepps, Camkmt,
Gdpd1, Vamp4, Exoc6b, Ttyh1, Prepl, Ptbp1, Cct8, Tnfsf14, Foxk2, Nat9, Ptpn1, Rbfa, Klhl2, Cmtm6, Cuta, Thap2, Cfap410, Ifrd1, Ehd4, Maml3, H1f4, Ndor1, Apaf1, Nampt, Xpo7,
Jarid2, Rabep1, Rhot1, Otub2, Parp6, Zfp524, Mrps16, Nek6, Dnai1, Hoxc10, Gm28042, Ints7, Cinp, Zyg11b, Coq5, Zbtb20, Gm10941, Tram2, Pxylp1, Slc14a1, Osbpl7, Triobp, Uap1, Rpia, Ift57,
Fkbp1a, Gemin5, Ung, Sugp2, Itgb1, Myef2, Rpap1, Nprl3, Myo1c, Gtf3a, St8sia4, 4930519P11Rik, Cyrib, Cgas, Pigx, Srpk2, Med26, Trip13, Rarg, F13b, Socs1, Crlf3, Tango2, Trp53rkb, Rbm45,
Pnn, Afg3l1, Commd3, Kif16b, Birc5, Zfp36l1, Hivep1, Celf5, Cntrl, Phlpp2, Dclre1a, Sun1, Fez2, Taok3, Tti1, Wdr89, St3gal5, Ttc19, Anks3, Cep112, Cop1, Matr3, Lrp11, Mcm4, Dbf4,
Vezt, Nfia, Fbxw11, Fam234b, Klf10, Atp6v0a2, Med13, Chkb, Cplx1, Ccdc85c, Jmjd6, Hs1bp3, Ogdh, Casc3, Slc25a36, Zfp2, Gosr2, Kmt5b, Hlcs, Borcs5, Rnf169, Reep2, Frg2f1, St6galnac4, Kcnn2,
Nkain4, Fam171a1, Tpst2, Map3k10, Taco1, Vipr1, Gle1, Reep3, Gm11175, Psen2, Eif2b1, Fech, Sec14l1, Btg2, Klf9, Sdhaf2, Scp2, Abca3, Fasn, Usp6nl, Polr1d, Cog4, Ift80, Tomm6, Pbrm1,
Flywch1, Rnf4, Plod1, 4933406P04Rik, Capsl, St3gal4, Pold1, Ccdc137, Rb1cc1, Tdrd6, Rtn4, Lfng, Gkap1, Rbm18, Gdf9, Rab33b, Noxo1, Tet3, Gabrb3, Gk, Pdk3, Znfx1, Amdhd1, Mapt, Mix23,
Mars2, Iah1, Dnm1, Slc16a1, Gak, Mterf4, Gnaq, Top1mt, Pik3c2a, Wdr90, Yrdc, Aatf, Gramd1a, Trim14, Zzef1, Tasor2, Ccnt2, Rps16, Cnot2, Ralgapa2, Mknk2, Vps33b, Akt1, Elp1, Lmbrd1,
Aak1, Rnf215, Kif7, Etnk1, Prr5, Yeats4, Arhgef12, Mcur1, Cdr2, Dnajc13, Rnf141, Usp5, Gm11168, Wrn, Swt1, Tef, Prmt7, Rbm15, Dpp8, Vps8, Slc19a2, Btbd6, Slc25a11, Gm10719, Vars1,
Srr, Fip1l1, Abca17, Pitpnc1, Pik3ap1, Pa2g4, Tmem25, Als2, Ripply3, Pgbd5, Acaa1a, Ibtk, Cggbp1, Btg1, Aimp1, Pdap1, Egr1, Sin3a, Catsper2, Cpne7, Rabgap1, Rufy4, Pten, Bcl10, Slc35c1,
Wdr45b, Syce2, Odaph, Rufy2, Cdc45, Nod1, Atp2c2, Tcf4, Ncoa5, Polr2a, Gng5, Mcl1, Xpo1, Parl, Nars1, Shisa5, Setd1a, Akap11, Hspa4, Dhx9, Nubpl, Rwdd1, Hdgfl3, Lrrc59, Asb8,
Sec23a, Rab3d, Ctnnbip1, Eif4enif1, Acap2, Krcc1, Lmbr1l, Nop53, Metap1d, Skil, Cdk11b, Psma6, Hexim1, Actb, Rnf126, Kcng3, Zfyve27, Dgcr2, Lsm7, Adipor1, Ppib, Acsl1, Sh3kbp1, Sema4b, Mtch1,
Cldn12, Aebp2, 6820408C15Rik, Myo7a, Uba52, Chmp3, Ubc, Rala, Fgfr2, Uba5, Otud3, Cep120, Nptn, Tbc1d10b, Vopp1, Nfs1, Rsf1, Orai1, Spata6l, Nptx2, Nosip, Tiparp, Ash1l, Taf13, Dzip3,
Arfgef2, Irak2, Jmjd7, Ahctf1, Hgsnat, Chd1l, Ktn1, Gtf2e2, Rgl2, Arhgap26, Pbx4, Rps6ka1, Kif2a, Ppp4r4, Ccne2, Dis3, Faim, Svil, Sp3, Wdhd1, Zdhhc24, Casp7, Suds3, Ptpn2, Psmd3,
Nudt5, Tfdp2, Cnnm2, Arhgap31, Rab3a, Clasrp, Naa40, Mthfd2, Coq2, Smchd1, Mpv17l, Usp31, Per3, Nedd4, Endog, Fra10ac1, Kdm1a, Ulk3, Slc9a7, Dock11, Atp7b, Tmem123, Washc4, Fbxl5, Sypl1,
Rps3a1, Cmas, Ankrd46, Man1a, Utp3, Aftph, Tm9sf1, Ice2, Bend4, Cdca7, Cep70, Tecpr2, Prodh, Zfyve9, Atg4b, Ctso, Zfp653, Imp4, Zpbp2, Lcmt2, Slc26a2, Phc2, Tmem70, Cpsf6, Rnf2,
Brox, Klf7, Hnrnpll, D3Ertd751e, Zfp142, Klhl36, Ppp2r3d, Anp32b, Pgp, Mitd1, Pan2, Naa30, Stk11, Fam187a, Slc4a7, Dap, Git1, Glp1r, Chaf1a, Chmp5, Dync1li2, Akap1, Strbp, Serf2, Xrcc2,
Slc68a2, Mzt1, Gabrq, Lcp2, Itga8, Relb, Zfp398, Irf3, Ube3d, Sympk, Sec24a, Ctns, Srsf10, Polb, Srrd, Asnsd1, Trim2, Zbtb5, Cox7a2, Tle1, Tsen54, Cct2, Gpatch8, Ppp1cc, Eri1,
Rars2, Bbx, Chaf1b, Ippk, Nop9, Atl2, Ccdc124, Xpo5, Pask, Slk, Fkbp5, Zfp672, Camkk1, Tsen34, Haspin, Mms22l, Hint2, Crem, Ddx6, Gabpb1, Ttll12, Maf1, Fam171b, Amdhd2, Map7d1,
Abcc1, Gatad1, Neurl4, Pus7, Zfp219, Scrib, Clcn2, Rbsn, Rad51ap1, Son, Pdcd2, Cog8, Rnaseh2b, Nt5dc3, Hmbox1, Efhd2, Dpysl2, Tnk2, Srsf2, Pgd, Ccnd2, Dbr1, Dgke, Pank2, Gltp,
Keap1, Rbm48, Gm10715, Klf16, Mbd3, Mthfd2l, Fgfr3, Dvl1, Mat2b, Chpf, Pnrc2, Atxn7l1, Fth1, Cdkn2d, Il16, Hbb-bh1, Lrch3, Foxo6, Ptbp3, Nmnat3, Usp27x, Tubb2a, Kmt2a, Mplkip, Rpl37,
Ttll5, Dock10, Dgcr8, Snai3, Tcta, Hace1, Mastl, Sap30, Fbxo11, Phf13, Vav2, Gpcpd1, Mtor, Bcl3, Dhx35, Dennd4b, Ncbp2, Taf4, Bcl2l1, Rai1, Vac14, Zc3h8, Ppp1r12a, Tiprl, Ptpa,
Cnbd2, Spg7, Rab11fip1, Pmpcb, Ccdc47, Pdxdc1, Gstz1, Rad54b, St18, Mllt11, Gtpbp6, Pphln1, Tada3, Sh3bp1, Pnpla6, Eva1b, Ccdc134, Ctsa, Cyb5d2, Nup93, Cdca2, Selenof, Tusc2, Lap3, Cdc16,
Snx29, Grpel2, Sdk1, Lamtor1, Nav1, Ptprj, Dlk2, Psma7, Klf13, Srsf4, Mrpl44, Rapgef2, Hexim2, Galnt9, Arhgap39, Rnf19a, Znrf2, Dcun1d3, Otud5, Sirt7, Atl1, Zfr, Etv6, Serinc5, Prkaca,
Slc22a15, Agps, Tec, Akap10, Tor1a, Slc52a2, Cyb5r4, Zfp62, Scrt1, Zfp646, Wdr70, Med30, Ap1ar, Mphosph9, Pskh1, Pde4a, Stx1a, Ascl4, Crk, Cep57l1, Map2k3, Cptp, Trabd, Fgf18, St8sia6,
Sprtn, Lilrb4b, Glrx3, Gtf2a2, Abhd18, Dmtf1, Natd1, Itpk1, Ggact, Tkt, Hmgb3, Prpf3, Srfbp1, Sharpin, Tnrc6c, Phtf2, Gpn3, Sdf2l1, B3galnt2, Sowahc, Slc12a7, Ccdc146, Gm10722, Rbmxl1, Paqr3,
Cib1, Xpnpep3, 2310033P09Rik, Uchl5, Hmgn2, Usp24, Kdm3b, Lnpep, Lrrc24, Ryr3, Cers6, Arc, Ino80c, Fam227b, Tzmp1, Hspa4l, Epo, Cacfd1, Bcl7c, Eif4e2, Dpy19l1, Rffl, Nr4a1, Perp, Lef1,
Pfkfb2, Gnao1, Itprid2, Ergic1, Tssc4, Oxr1, Srp9, Lrrc56, Zfp592, Psma4, Pygo2, Celsr2, Clk2, Rheb, Pdxk, Stat5b, Atg13, Slc16a6, Arfgap2, N4bp3, Fam20c, Nthl1, Tbk1, Zbtb38, Ski,
Rps20, Adora2a, Arpc3, Mob4, Eci1, Ntan1, Vkorc1l1, Ripor2, B3galt5, Gnb2, Yes1, Niban2, Zfp865, Nek2, Cited2, Chek1, Rpe, Hexd, Mbd6, Rps15a, Ranbp9, Jak3, Ell2, Cblb, Dcakd,
Fbxo33, Recql, Rassf1, Sae1, Nab1, Gpat4, Ppp1r26, Sar1a, Deaf1, Mfsd11, Dcp1a, Mylip, Eps15, Ppp1r35, Zbtb44, Thap12, Mettl21a, Slc25a5, Atp6v1a, Jpt2, Tesk1, Ccdc102a, Msi2, Zbtb4, Brpf1,
Cds2, Dnm2, Lpar5, Rims3, Cdkn3, Myl12b, Prdx5, Supt7l, Ints6, Ciapin1, Unc50, Iqcg, Cdc73, Ing3, Elmod2, Lats1, Ripk1, Actl6a, Fbxo25, Galnt10, Tgif1, Capza2, Por, Foxp2, Plaa,
Eml3, Pabpc1, Eif2ak3, Gnptab, Arv1, Clec12a, Ccdc33, Cntnap2, Tmem168, Trp53i11, Dchs2, Polr2l, Nrf1, Pdik1l, Kctd12, Gpr160, Osbpl1a, Zbtb12, Polg2, Uros, Tmem87b, Specc1, Prkar1a, Rmi1, Gyg1,
Tpr, Yod1, Tmem44, Fau, Sox12, Fgfrl1, Ssbp2, Rbm33, Ggnbp1, Rsrp1, Zfp696, Man2a2, Mink1, Pdf, Pim2, 4930524J08Rik, H4c1, Ncstn, Wipi2, Trmt112, Emc1, Uspl1, Chsy1, Tmem248, Carm1,
Prkcz, Zc3hav1l, Fam222a, Ppp2ca, Erc1, Rcbtb2, Gk5, Ilk, Mcidas, Ppp2r2a, Fbxl7, Herpud2, Fam133b, Mtg2, Iscu, Stxbp4, Map1a, Plekhg2, Senp3, Cep131, Zfp386, Rragc, Exoc6, Msl3, Ctu2,
Zfp655, Senp8, Nrip1, Pcgf2, Pura, Rnf214, Dram1, H2bc4, Prag1, Kpna1, Capn2, Erlin1, Ssna1, Garin5a, Mtx1, Usp25, Atxn7l3, Zbtb48, Kpna6, Ing5, Traf5, Zfp335, Nabp2, Coa5, Plagl2,
Rnf8, Nab2, Skic2, Commd7, Trp53rka, Kdm2b, Ezr, Spdya, Yjefn3, Uggt1, Anapc16, Dvl2, Lyar, Nxph3, Frs3, Cystm1, Cfl2, Pkmyt1, Ccnh, Suco, Bach1, Zfp784, Rnpep, Rusc1, Usp32,
Smu1, Elapor1, Igf2r, Crmp1, Cnih1, Fut8, Hadha, Rbm6, Spdye4b, Rbm39, Ppp1r21, Cab39, Rnf19b, Elovl7, Smc4, Plpp6, Hmgb2, Ss18, Kif23, Nf2, Usp3, Zfp871, Cdk12, Psme3, Sptlc2,
Ctnnal1, Zmynd19, Stag1, Cebpg, Tsga10, Itgav, Vax2, Bcas3, Atf5, Zkscan8, Map3k1, Atg10, Opa3, Msl2, Gmfb, Tdg, Slc6a6, Arap1, Fam3c, Hcn3, Cdk5r1, Slc4a1ap, Map3k4, Clcc1, Sbno2,
Phf1, Zfp821, Cdk13, Tardbp, Rbks, Fcho1, Poldip2, Dhx38, Sucla2, Pogk, Zfp553, Gucd1, Zmiz1, Nup58, Ltbp1, Pnrc1, Usp19, Pcbp1, Wwp2, Knop1, Pdpk1, Pex3, Fam219a, Marchf3, Rhog,
Mfhas1, Slc4a2, E2f1, Man1b1, Slc48a1, Ift88, Pdia3, Enkd1, Ttc39d, Zfp266, Riox2, Anapc11, Eef2k, Purg, Gabarap, Zbtb41, Prmt3, Tacc1, Atp9b, Npm3, Tmem79, Rims2, Flvcr1, Clstn1, Slain2,
Tmem131, Tmem192, Paqr4, Cdca7l, Picalm, Wdr47, Ybx2, Arf5, Yme1l1, Fam149b, Celsr1, Hrob, Acss2, Ankrd37, Mcph1, Tfrc, Cmc2, Mtrex, Hyls1, Tex261, Patz1, Clk4, Hlf, Dbil5, Ptdss2,
BC049762, Hmces, Misp3, Foxred1, Cbfa2t2, Vrk1, Vps4a, Tead3, Sirt1, Cemip2, AY074887, Grcc10, Ube2d3, Septin11, Mtmr2, Tlr3, Mark2, Tbc1d22b, Bola1, Atg9b, Cpne2, Zhx1, Ak3, Usp10, Rgs10,
Nt5c3, Trim59, Arl2bp, Gtf2a1, Stard10, Ubxn7, Rom1, Pex1, Zfp810, Dennd6b, Gid8, Drd5, Ufl1, Phf21a, Vma22, Copa, Rassf7, Cox5b-ps, Pde4d, Clock, Psmg1, Mrrf, Pelp1, Trnau1ap, Ahdc1,
Abcb9, Gzmb, Dxo, Pcyt2, Fam120a, Gnpda1, Arhgap23, Spns2, Fancc, Chd4, Srsf11, Adar, Ctbp2, Xrcc1, Tbc1d13, Sp9, Pacs1, Ift140, Mob3a, Stxbp1, Ranbp3, Gen1, Tada2b, Fyttd1, Zswim6,
Pitpna, Nol7, Prpf38b, Nanos1, Gm17571, Rpl22l1, Tmem163, Fbxo21, Lias, Ndrg4, Moap1, Ap3b1, Gsk3b, Gpr137c, Dhx33, Cep295, Txnl4a, Rpl9, Bicdl1, Nip7, Xpnpep1, Myo5a, Sncb, Thap7, Smim29,
Csnk1a1, Ccdc88c, L3mbtl3, Mid1ip1, Rnf139, Fads3, Vps54, Prep, Ipmk, Rora, Prkch, Mydgf, Iqch, Ppp1r16b, Qdpr, Tada1, Sik2, Smim12, Zdhhc21, Tmem184b, Ndel1, Yars1, Cdca3, G3bp1, Dram2,
Rpap3, Mapk9, Tmpo, Nme1, Snapin, Lrfn4, Rbm15b, Rtkn, Ddx39b, Zfp276, Lyrm1, Gdpgp1, Rab30, Ccdc92, Ginm1, Pip4k2b, Nrp1, Dazap2, Sh3yl1, Gem, Ubac1, Slc35a5, Rab40c, Scaf1, Pum1,
Prpf40a, Ptp4a2, Tmem267, Slc49a4, Pprc1, Gm5464, Appl2, Zfp512, Atp5f1c, Trim44, Cic, Myl12a, Dusp12, Ift56, Pdlim7, Pdxp, Wnt2b, Pnpla2, Slc39a13, Pi4k2a, Ccnd3, Rapgef1, Gatad2a, Rpp40, Serinc2,
Nup54, Ccdc148, Hnrnpa0, G3bp2, Elf2, Tmem53, Pias3, Nktr, Actg1, Nfe2l1, Nr2c1, Trrap, Taf5l, Marchf9, Usp33, Ddx54, Psmc2, Tax1bp1, Pofut1, Xkr6, Cyb561, Diaph2, Ctdp1, Crbn, Adipor2,
Zc3h4, Zfp609, Peli1, Creld1, Mmab, Arf4, Srsf3, Ppp6r1, Mob2, Fhip1b, P4htm, Cript, Pcbp2, Zfp41, Tti2, Wasf2, Tfam, Nmrk1, Trmt10c, Spata6, Trmt13, Prdm11, Ctdsp1, Dhx29, Aire,
Cish, Larp1b, Tmed9, Dtnb, Slc25a30, Ephb6, Syne3, Ikbip, Slc35a2, Mcm6, Klc3, Zfp593, Msl1, Coprs, Ypel5, Srsf7, Calm2, Phlda1, Eif2a, Whr1, Srgap1, Rasl11b, Gabbr1, Xpc, Pdk1,
Slc30a1, Atpaf1, Ubac2, Grtp1, Gadd45g, Smg5, Hsp90ab1, Evi5l, Dhx32, Mff, Rin3, Gnpnat1, Taf10, Ccni, Auh, Rnf166, Phf7, Trim37, Tmem121b, Ddx20, Efcab14, Dis3l2, Acsl4, Ksr1, Vps37b,
Lonp2, Spg11, Mtmr10, Cabp1, Fam53a, Tmbim1, Gemin4, Appl1, Fam107b, Ppp2r1a, Lgalsl, Chrac1, Eif4b, Ywhab, Pcmt1, Ykt6, Guf1, Drd1, Hmgxb3, Brf1, Cenpu, Pcif1, Ubn1, Lpin2, Zmynd11,
Klc1, Med14, Bud31, Armc8, Zdhhc4, Borcs6, Inpp5k, Lsm3, Coq9, Eeig1, Sde2, Pisd, Idh1, Akirin1, Ccdc38, Plcg2, Ppp4r2, Plcl2, Nfix, Maff, Odc1, Pak1ip1, Cnbp, Tmem65, Enho,
Inka1, Ubap2, Vps29, Snrpe, Atp13a3, Il1rap, Ubtd1, Recql4, Usp2, Arglu1, Suv39h1, Pik3r1, Impdh1, Pdcd6ip, Cep41, Nkd2, Sesn2, Rb1, Bach2, Rbpj, Kpna2, Txndc5, Trmt1, Icmt, Arpc5,
Ubald2, Zfp786, Rab14, Slc10a7, Slc25a22, Edf1, Lrrfip1, Canx, Slc35e3, Cacna1a, Gmnn, Tubb5, Gnb1l, Lpcat1, Ccdc74a, Gm5447, Rnf123, Ywhag, Birc6, Haus6, Agpat5, Smurf1, Dctd, Srm, St3gal3,
Mrps7, Kremen1, Mdm2, Hdc, Kmt5c, E2f3, Akt3, Marveld2, Atp11c, Acadsb, Mtmr9, Spag4, Psmg2, Kmt2b, Anapc13, Adh5, Ndufa6, Glipr2, Dffb, Pcna, Ywhaz, Rpl27, Rnf216, Qser1, Rab7,
Eif3b, St6galnac6, 6430548M08Rik, Hs2st1, Ccng2, Pard3, Pikfyve, Spata13, Bloc1s2, Cxxc1, Rmnd5b, Plekha1, Glrx2, Senp1, Svbp, B4galnt1, Tmem60, Ostm1, Wbp11, Osgin2, Gm28036, Adpgk, Miga1, Gar1, Eif3f,
Nudt16, Wdsub1, Myo1d, Chst10, Tmem260, Rab23, Fbxo17, Sppl3, Dph6, Mrpl57, 4930553M12Rik, Rab2a, Ppm1f, Vma21, Atp5f1d, Ei24, Tomm20, Itgb3, Zbtb18, Map4k2, Tns1, Lgr6, Myd88, Snx13, Rbm4b,
Ormdl2, Ggt7, Cul4a, Mrpl33, Hipk3, Ilkap, Camsap1, Ccdc50, Cramp1, Cog2, Cpt1a, Gopc, Cep152, Cops7a, Jun, Stam2, Fscn1, Pmpca, Mlf1, Yipf5, Bhlhe40, Mapk8, Snrpb, Esyt1, Ahcyl1,
Efnb2, Peds1, Hcfc2, Ak6, Slc22a23, Ska3, Herc1, Eif2ak4, Tcea2, Mpzl1, Txndc9, Fbxo7, Cnppd1, Sart3, C1qbp, Mpc1, Nfya, Adrm1, Il4i1, Rabl6, Cdc20b, Asxl2, Slc37a3, Med19, B4galt7,
Ankrd60, Ranbp1, Cpt2, Dapk2, Plag1, Clcn6, Nisch, Ccnl1, Wiz, Rprd1b, Dnaaf1, Bbof1, Bad, Lrrc8c, Nudt4, 1700001O22Rik, Stag2, Mitf, Dusp2, Sec13, Skap2, Dync2i1, Parp12, Kif5b, Immt,
Psmd12, Git2, Gm7008, Smim8, Tle4, Eif3g, Ssx2ip, Pde8a, Ptges, Eloa, Tsc22d2, Ppp2r5a, Hipk1, Hdgf, Dennd6a, Mdc1, Or8b41, Gm20715, Cnot6l, Amz2, Sh3bp5l, Rpa1, Mgll, Hdac1, Iba57,
Msc, Ccnf, Wasl, Mageb3, Ube2d1, Elavl1, Nup107, Uba2, Scai, Klf4, Arid5a, Mrfap1, Dolpp1, Ppp1r8, Gm29427, Tgif2, Ndufab1, Mthfr, Isy1, Odr4, Prrc1, Snx18, Cct6b, Lrp2, Hmgcr,
Sncaip, Desi2, Diaph1, Hemk2, Smox, Taf6l, Plcb3, Rmp64, Cdc42se1, Polr3c, Adamts6, Crtc2, Dlgap4, Brd10, Srsf6, Rabep2, Satb1, Slc5a3, Aspscr1, Tent4a, Aamdc, Rrp8, Ppp1r2, Mcrip2, Scaf8,
Synrg, Fam193b, Atp9a, Zbtb17, Cbl, Rdh10, H13, Atg12, Cstf2t, Plrg1, Chadl, Lrrc14, Ago3, Mapkapk5, Caskin1, Hes1, Fignl1, Dcp1b, Mier1, Pxmp2, Pnkd, Trip12, Dmrtb1, Tbl1xr1, Ints10,
Ddx51, Rgp1, Ube2v1, Spata2, Herc3, Ncoa2, Hs6st1, Tmem167b, Gab2, Tpt1, Samd14, Selenoo, Sqstm1, Dut, Tspo, Steap1, Saysd1, Plcb1, Zfp771, Slco4a1, Hps6, Edc4, Rps7, Mapk1ip1l, Itsn1,
Naxe, Prss16, Fgd6, Ecpas, Golm2, Ptpn18, Psap, Mapk14, Tmem256, Lrp10, Mrpl45, Dhps, Hinfp, Ptges2, Hey2, Med16, Clptm1l, Stk33, Zfp280b, Parp2, Ubxn8, Zc3h7a, Pkm, Trim7, Faap100,
Ttll4, Zwilch, Stard7, Dot1l, Sh3glb1, Cenpv, Ost4, Sclt1, Nmt2, Erlin2, Zfp106, Nipa2, Faah, Lrrc40, Zfc3h1, Mrps10, Lrrc41, Mmadhc, Tbc1d24, Abcg1, Pkdrej, Mmd, Zfand3, Kctd20, Pop7,
Rsph10b, Txnrd3, Dnajc1, Ercc4, Ube2r2, Tmem214, Polg, Rcn1, Nadk2, Foxj3, Mcmbp, Urgcp, Dusp22, Lrsam1, Htatsf1, Park7, Kctd13, Dgat1, Maco1, Uck1, Mbnl1, Eno1, Klf3, Pate2, Triap1,
Cobll1, Rab39a, Dnmt1, Xpo6, Txnrd2, Ripply2, Exosc3, Kat2a, Depdc5, Tmem116, Gm20695, Wdr12, Bsg, Eed, Spc24, Siae, Celf1, Cstf2, Rhob, Tspan4, Zfp217, Anapc2, Cisd3, Tmed2, Diablo,
Ccdc18, Spire2, Rhoa, Gna13, Comtd1, Fndc4, Golga5, Fam89a, Adora2b, Pan3, Ppp1r3f, Cbx6, Kxd1, Ccdc77, Ccne1, Copb1, Tmem217, Cilk1, Zc3h12a, Tab3, Rps15, Klf2, Mob1b, Oscp1, Atosa,
Psmd6, Dnpep, Epb41l2, Rxylt1, Pou2f1, Pax2, Tmem266, Pik3ip1, Xrcc3, Stx16, Map2k2, Ccnb2, Pank1, Cc2d1b, Bacc1, Unc119b, Tbc1d14, Supt16, Slc38a12, Hnrnpu, Glud1, Tsc22d4, Tram1, Tmem198, Nudc
